Organism: Mus musculus
Source: Gene Ontology annotations
Aspect: molecular function
Evidence codes: IDA direct assay; IEA electronic annotation; IMP mutant phenotype; ISO sequence orthology; ISS sequence or structural similarity

Genes annotated directly (3):
- Plpp1 (phospholipid phosphatase 1): enables, IDA PMID:10359651; IMP PMID:19215222; IEA; ISO
- Plpp4 (phospholipid phosphatase 4): enables, IEA; ISS; ISO
- Plpp5 (phospholipid phosphatase 5): enables, IEA; ISS; ISO

GO term: diacylglycerol diphosphate phosphatase activity
Catalysis of the reaction: a 1,2-diacyl-sn-glycerol 3-diphosphate + H2O = a 1,2-diacyl-sn-glycerol 3-phosphate + phosphate.
Identifier: GO:0000810
Synonyms: DGPP phosphatase activity; DGPP phosphohydrolase activity; diacylglycerol pyrophosphate phosphatase activity
Parent terms: is a pyrophosphatase activity
